GO term: negative regulation of isotype switching
Species: Sus scrofa
Database: Gene Ontology annotations
Description: Any process that stops, prevents, or reduces the frequency, rate or extent of isotype switching.
Identifier: GO:0045829
Synonyms: down regulation of isotype switching; down-regulation of isotype switching; downregulation of isotype switching; negative regulation of class switch recombination; negative regulation of class switching; negative regulation of isotype switch recombination
Parent terms: is a negative regulation of immunoglobulin production; is a negative regulation of immunoglobulin mediated immune response; is a regulation of isotype switching; is a negative regulation of DNA recombination; is a negative regulation of B cell activation; is a negative regulation of developmental process
Regulates: negatively regulates isotype switching
Aspect: biological process
Evidence codes: IEA electronic annotation

Genes annotated directly (1):
- PARP3 (poly(ADP-ribose) polymerase family member 3): involved in, IEA
